# inguinal hernia

Organism: Homo sapiens
Source: Harmonizome dataset HPO Gene-Disease Associations
Set type: phenotype
Association: gene-phenotype associations by mapping disease genes to disease phenotypes
Measurement: association by data aggregation

An intestinal disease characterized by a protrusion of abdominal cavity contests through the inguinal canal. (Human Disease Ontology, DOID_0060320)

Genes (82):
- ABCD4 (ATP binding cassette subfamily D member 4)
- ADAMTS2 (ADAM metallopeptidase with thrombospondin type 1 motif 2)
- ALDH18A1 (aldehyde dehydrogenase 18 family member A1)
- AMH (anti-Mullerian hormone)
- AMHR2 (anti-Mullerian hormone receptor type 2)
- AR (androgen receptor)
- ARSB (arylsulfatase B)
- ATP6V0A2 (ATPase H+ transporting V0 subunit a2)
- B3GAT3 (beta-1,3-glucuronyltransferase 3)
- BMPER (BMP binding endothelial regulator)
- CBS (cystathionine beta-synthase)
- CHRNG (cholinergic receptor nicotinic gamma subunit)
- COL1A1 (collagen type I alpha 1 chain)
- COL1A2 (collagen type I alpha 2 chain)
- COL2A1 (collagen type II alpha 1 chain)
- COL3A1 (collagen type III alpha 1 chain)
- COL5A1 (collagen type V alpha 1 chain)
- COL5A2 (collagen type V alpha 2 chain)
- DSE (dermatan sulfate epimerase)
- EFEMP2 (EGF-like fibulin extracellular matrix protein 2)
- ELN (elastin)
- ELOVL4 (ELOVL fatty acid elongase 4)
- EZH2 (enhancer of zeste 2 polycomb repressive complex 2 subunit)
- FBLN5 (fibulin 5)
- FGD1 (FYVE, RhoGEF and PH domain containing 1)
- FGFR1 (fibroblast growth factor receptor 1)
- FKBP14 (FKBP prolyl isomerase 14)
- GALNS (galactosamine (N-acetyl)-6-sulfatase)
- GATA6 (GATA binding protein 6)
- GLB1 (galactosidase beta 1)
- GLI3 (GLI family zinc finger 3)
- GLRA1 (glycine receptor alpha 1)
- GNE (glucosamine (UDP-N-acetyl)-2-epimerase/N-acetylmannosamine kinase)
- GNPTAB (N-acetylglucosamine-1-phosphate transferase subunits alpha and beta)
- GPC3 (glypican 3)
- GUSB (glucuronidase beta)
- HSPG2 (heparan sulfate proteoglycan 2)
- IDS (iduronate 2-sulfatase)
- IDUA (alpha-L-iduronidase)
- IRX5 (iroquois homeobox 5)
- KIF7 (kinesin family member 7)
- LTBP4 (latent transforming growth factor beta binding protein 4)
- MAN2B1 (mannosidase alpha class 2B member 1)
- MBTPS2 (membrane bound transcription factor peptidase, site 2)
- MED12 (mediator complex subunit 12)
- MYH3 (myosin heavy chain 3)
- NAA10 (N-alpha-acetyltransferase 10, NatA catalytic subunit)
- NEU1 (neuraminidase 1)
- NIPBL (NIPBL cohesin loading factor)
- NOTCH1 (notch receptor 1)
- NOTCH2 (notch receptor 2)
- OFD1 (OFD1 centriole and centriolar satellite protein)
- P3H1 (prolyl 3-hydroxylase 1)
- PIEZO2 (piezo type mechanosensitive ion channel component 2)
- PIK3R1 (phosphoinositide-3-kinase regulatory subunit 1)
- PLOD1 (procollagen-lysine,2-oxoglutarate 5-dioxygenase 1)
- PLOD2 (procollagen-lysine,2-oxoglutarate 5-dioxygenase 2)
- PORCN (porcupine O-acyltransferase)
- PRDM5 (PR/SET domain 5)
- PTDSS1 (phosphatidylserine synthase 1)
- PYCR1 (pyrroline-5-carboxylate reductase 1)
- ROR2 (ROR family WNT receptor 2)
- RPS6KA3 (ribosomal protein S6 kinase A3)
- SATB2 (SATB homeobox 2)
- SERPINH1 (serpin family H member 1)
- SKI (SKI proto-oncogene)
- SLC26A2 (solute carrier family 26 member 2)
- SLC2A10 (solute carrier family 2 member 10)
- SMAD3 (SMAD family member 3)
- SRCAP (Snf2 related CREBBP activator protein)
- STRA6 (signaling receptor and transporter of retinol STRA6)
- TBX1 (T-box transcription factor 1)
- TBX3 (T-box transcription factor 3)
- TGFB2 (transforming growth factor beta 2)
- TGFBR2 (transforming growth factor beta receptor 2)
- TMCO1 (transmembrane and coiled-coil domains 1)
- TMEM70 (transmembrane protein 70)
- UBA1 (ubiquitin like modifier activating enzyme 1)
- WDR19 (WD repeat domain 19)
- WDR35 (WD repeat domain 35)
- WNT5A (Wnt family member 5A)
- ZEB1 (zinc finger E-box binding homeobox 1)

Link: http://compbio.charite.de/hpoweb/showterm?id=HP:0000023
